Gene list: oxidoreductase activity, acting on single donors with incorporation of molecular oxygen, incorporation of two atoms of oxygen (GO:0016702)
Species: Danio rerio
Database: FishEnrichr library GO Molecular Function 2018
Set type: genes annotated to a Gene Ontology molecular function

Genes (23):
- hgd (homogentisate 1,2-dioxygenase)
- hpda (4-hydroxyphenylpyruvate dioxygenase a)
- bco2a (beta-carotene oxygenase 2a)
- bbox1 (gamma-butyrobetaine hydroxylase 1)
- tdo2b (tryptophan 2,3-dioxygenase b)
- bco2b (beta-carotene oxygenase 2b)
- rpe65b (retinoid isomerohydrolase RPE65 b)
- alox12 (arachidonate 12-lipoxygenase)
- bco2l (beta-carotene 15, 15-dioxygenase 2, like)
- hpdb (4-hydroxyphenylpyruvate dioxygenase b)
- haao (3-hydroxyanthranilate 3,4-dioxygenase)
- cyp1c2 (cytochrome P450, family 1, subfamily C, polypeptide 2)
- pir (pirin)
- cyp1c1 (cytochrome P450, family 1, subfamily C, polypeptide 1)
- tdo2a (tryptophan 2,3-dioxygenase a)
- ethe1 (ETHE1 persulfide dioxygenase)
- rpe65c (retinoid isomerohydrolase RPE65 c)
- bco1l (beta-carotene oxygenase 1, like)
- hpdl (4-hydroxyphenylpyruvate dioxygenase like)
- rpe65a (retinoid isomerohydrolase RPE65 a)
- alox5a (arachidonate 5-lipoxygenase a)
- tmlhe (trimethyllysine hydroxylase, epsilon)
- bco1 (beta-carotene oxygenase 1)
